GO term: negative regulation of skeletal muscle acetylcholine-gated channel clustering
Species: Sus scrofa
Database: Gene Ontology annotations
Description: Any process that stops, prevents or reduces the frequency, rate or extent of skeletal muscle acetylcholine-gated channel clustering.
Identifier: GO:1904394
Synonyms: down regulation of skeletal muscle acetylcholine-gated channel clustering; down regulation of skeletal muscle AChR clustering; down regulation of skeletal muscle nicotinic acetylcholine receptor clustering; down-regulation of skeletal muscle acetylcholine-gated channel clustering; down-regulation of skeletal muscle AChR clustering; down-regulation of skeletal muscle nicotinic acetylcholine receptor clustering
Parent terms: is a negative regulation of receptor clustering; is a regulation of skeletal muscle acetylcholine-gated channel clustering
Regulates: negatively regulates skeletal muscle acetylcholine-gated channel clustering
Aspect: biological process
Evidence codes: IEA electronic annotation

Genes annotated directly (1):
- FZD9 (frizzled class receptor 9): involved in, IEA
